Organism: Homo sapiens
Source: UniBind robust binding sites (part 3 of 4)
Method: ChIP-seq peaks with a well-placed motif match, within 1000 bases of a transcription start site; from most of the collection's experiments

Genes with a site, most supported first, continued:
AL592466.1, ENSG00000228065, MIR7151, CTNNA3, MYPN, HNRNPH3, PBLD, TET1, HK1, TACR2, FAM241B, MACROH2A2, SAR1A, PPA1, LRRC20, PALD1, ADAMTS14, PCBD1, CDH23, DDIT4, DDIT4-AS1, DNAJB12, ENSG00000288559, RNU6-833P, ANXA7,
USP54, AC073389.1, SEC24C, LOC124902453, AP3M1, ZNF503-AS1, ENSG00000233313, AC010997.3, ZNF503, ZNF503-AS2, ENSG00000272692, AC010997.5, AL589863.2, ENSG00000225652, AL391421.1, AL356753.1, MAT1A, SH2D4B, NRG3, RN7SKP238, SNCG, ENSG00000271880, ENSG00000272734, AL136982.7, SHLD2,
GLUD1, AL138767.2, AL138767.1, PAPSS2, PTEN, STAMBPL1, ENSG00000275693, RPP30, FGFBP3, FGFBP3-AS1, IDE, CYP26A1, MYOF, FFAR4, RBP4, PLCE1-AS1, ENSG00000288526, CC2D2B, ENTPD1-AS1, LCOR, FRAT1, AL355490.2, ANKRD2, MORN4, CRTAC1,
LOXL4, ENSG00000257582, DNMBP-AS1, SCD, HIF1AN, AL133387.1, BTRC, FGF8, NPM3, ELOVL3, PITX3, SLC68A1, SUFU, RNU6-1231P, CNNM2, LOC107984265, PDCD11, ATP5MK, ENSG00000289972, ENSG00000289744, LOC102724351, COL17A1, GSTO1, LINC02620, SORCS3,
AL353740.1, PDCD4, ENSG00000203497, GPAM, GUCY2GP, ACSL5, AL139120.1, ENSG00000279315, HABP2, ABLIM1, ENSG00000228169, ATRNL1, GFRA1, CCDC172, HSPA12A, ENO4, SHTN1, EMX2OS, LINC02674, AC022395.1, RPL17P36, NANOS1, LINC03036, MIR4681, TIAL1,
MIR4682, WDR11, WDR11-DT, FGFR2, ATE1, ENSG00000226864, MIR3941, FAM24B-CUZD1, FAM24B, C10orf88B, PSTK, AL160290.1, LINC02641, CPXM2, CTBP2, AL157888.1, ENSG00000214297, DHX32, C10orf90, ENSG00000279725, C10orf143, LRRC27, STK32C, AL451069.2, MIR6743,
SIRT3, PSMD13, ENSG00000289568, IFITM1, ENSG00000251661, SIGIRR, PTDSS2, DRD4, AP006621.1, CHID1, AC132217.2, CD81, LOC105376520, TSSC4, KCNQ1, SLC67A1, SLC67A1-AS, NAP1L4, CARS1, AC108448.3, XNDC1CP, RNU7-50P, OR51E2, OR51C1, MMP26,
OR51H1, OR51T1, OR51B5, OR51M1, OR52N2, HPX, SYT9-AS1, CYB5R2, ENSG00000170688, TUB, TRIM66, RPL27A, SNORA3A, C11orf16, IPO7, ZNF143, ZNF143-AS1, LINC02709, SBF2-AS1, AMPD3, LOC101928053, MICAL2, PARVA, RASSF10, ENSG00000254670,
CYP2R1, CALCB, INSC, LINC02751, ENSG00000254789, PIK3C2A, SAA4, HPS5, SPTY2D1, TMEM86A, PTPN5, CSRP3, NAV2, ENSG00000270607, NAV2-AS3, SLC17A6, SLC17A6-DT, GAS2, BBOX1, LIN7C, BDNF-AS, MIR8068, AC090791.1, KCNA4, ELP4-AS1,
PAX6, ENSG00000281880, ENSG00000285283, HIPK3, ENSG00000255207, EHF, AL135934.1, FJX1, TRIM44, AC090692.2, LDLRAD3, COMMD9, RAG1, TRAF6, ENSG00000280331, LINC01499, LINC02741, TTC17, AC087276.2, ALKBH3-AS1, AC087521.3, AC087521.1, ACCS, AC134775.1, ENSG00000255267,
AC018716.2, ENSG00000255226, CRY2, PHF21A, AC116021.1, ENSG00000289990, LRP4, MADD, RAPSN, AGBL2, ENSG00000254780, FOLH1, OR5M5P, ENSG00000273255, SLC43A3, TIMM10, SERPING1, MIR130A, ZDHHC5, SELENOH, ENSG00000254732, LOC107984365, ENSG00000280010, ENSG00000197254, ENSG00000289621,
GLYATL1, AP001652.1, GLYATL1-AS1, MS4A15, TMEM109, TMEM109-DT, SLC15A3, RNU6-933P, SYT7, ENSG00000255947, FADS2, SCGB2A1, SCGB1D2, AP003306.1, EEF1G, ENSG00000289562, MTA2, B3GAT3, LBHD1, UQCC3, ZBTB3, TEX54, CHRM1, ENSG00000285388, SLC22A9,
PLAAT5, RNU6-1306P, MARK2, NAA40, OTUB1, MIR7155, MEN1, ATG2A, GPHA2, CAPN1-AS1, ENSG00000277599, ENSG00000278050, FAUP4, ENSG00000290061, ENSG00000278217, OVOL1-AS1, DRAP1, C11orf68, PACS1, AP006287.2, ENSG00000254855, RIN1, SLC29A2, NPAS4, ZDHHC24,
ACTN3, RNU4-39P, RBM14, RBM14-RBM4, KDM2A, PPP1CA, PTPRCAP, NUDT8, UNC93B1, KMT5B, NDUFA3P2, TPCN2, LINC02747, FGF4, LINC02753, AP000879.2, SHANK2, SHANK2-AS3, KRTAP5-11, NUMA1-AS1, MIR3165, LINC01537, AP002761.2, RAB6A, AP002770.1,
ENSG00000256098, P4HA3, P4HA3-AS1, KCNE3, MIR4696, CHRDL2, SLCO2B1, MIR326, GDPD5, GVQW3, LRRC32, GDPD4, RPL21P95, AP002812.5, INTS4, USP35, KCTD21, TENM4, DLG2, ENSG00000250257, LOC124902727, ENSG00000274006, ENSG00000276179, AP003059.2, FZD4,
FZD4-DT, NAALAD2, AP003718.1, AP003969.1, SMCO4, C11orf97, FUT4, ENDOD1, RNA5SP346, CNTN5, BIRC2, ENSG00000288833, MMP3, DCUN1D5, MTND2P26, MTCO1P15, GRIA4, ACAT1, AP002433.1, EXPH5, AP003123.1, RNA5SP349, ENSG00000290078, ARHGAP20, BTG4,
AP002008.1, PPP2R1B, CRYAB, HSPB2, HSPB2-C11orf52, DIXDC1, PIH1D2, NKAPD1, IL18, ENSG00000254638, NCAM1-AS2, HTR3B, NNMT, LOC101928940, APOC3, SIK3, AP000936.1, PAFAH1B2, ENSG00000254678, TAGLN, AP000757.2, FXYD6, JAML, AP001267.1, ENSG00000255422,
CENATAC, SLC37A4, NLRX1, THY1, KRT8P7, AP001360.3, TRIM29, OAF, GRIK4, ENSG00000271022, SORL1-AS1, SORL1, AP001970.1, LOC124900305, ZNF202, ENSG00000290080, VWA5A, TMEM218, ENSG00000289631, LOC403312, HYLS1, AP000821.1, AP001893.3, DCPS, TIRAP-AS1,
ENSG00000257271, LOC101929473, ENSG00000254591, KCNJ5-AS1, BARX2, ENSG00000240121, TMEM45B, NFRKB, PRDM10, PRDM10-DT, ST14, ENSG00000255220, SNX19, ENSG00000237612, GLB1L2, SLC6A12-AS1, SLC6A12, WNK1, WNT5B, ADIPOR2, ENSG00000151067, ENSG00000288984, TULP3, ENSG00000234589, PRMT8,
CCND2, ENSG00000285901, CCND2-AS1, FERRY3, RAD51AP1, KCNA1, AC005906.2, AC006063.2, LINC02443, AC007848.2, CD27, CD27-AS1, TAPBPL, ENSG00000256913, GAPDH, ZNF384, ENSG00000289303, MLF2, CD4, P3H3, ENSG00000111671, C1R, RBP5, CLSTN3, NECAP1,
CLEC6A, MFAP5, A2ML1, ENSG00000256720, LOC105369728, ENSG00000291107, KLRF2, GABARAPL1, ENSG00000256155, ENSG00000277705, ETV6, MANSC1, GPR19, HEBP1, HTR7P1, AC023790.2, LOC105369668, ENSG00000244573, ENSG00000290040, RN7SKP134, PLBD1, PLBD1-AS1, RERG, AC092110.1, ZKSCAN7P1,
LDHB, ENSG00000285854, SOX5, BCAT1, ENSG00000278969, AC087239.1, ENSG00000289928, AC019209.2, RASSF8, RASSF8-AS1, AC022509.4, BMAL2, AC012150.1, AC012150.2, LINC00941, PPIAP44, TSPAN11, ENSG00000256176, ETFBKMT, ENSG00000256372, ENSG00000257643, YARS2, AC087588.3, AC087311.2, AC087897.2,
CPNE8, ENSG00000257718, LRRK2, LINC01779, AC090630.1, AC006197.2, ENSG00000257896, PUS7L, IRAK4, PLEKHA8P1, ANO6, ENSG00000273015, ARID2, ENSG00000289229, SLC38A1, SLC38A2, SLC38A2-AS1, AC025031.4, AMIGO2, AC008083.3, AC008083.2, LOC124900322, COL2A1, CCDC184, ENSG00000269514,
ZNF641, AC090115.1, DDX23, ARF3, ENSG00000272822, WNT10B, WNT1, AC125611.3, TROAP, TMBIM6, AC025154.1, RACGAP1, TMPRSS12, RN7SL519P, RNU6-1273P, CSRNP2, TFCP2, BIN2, FIGNL2-DT, ENSG00000257830, AC121757.1, KRT78, ENSG00000241146, KRT18, SPRYD3,
LOC122455340, MYG1, MYG1-AS1, SP1, ATP5MC2, HOXC13, HOXC12, ENSG00000250432, CMARR, AC023794.5, ZNF385A, AC079310.1, AC009779.5, ITGA7, IKZF4, AC034102.8, ZC3H10, AC034102.7, MYL6B-AS1, CS, ENSG00000257303, RBMS2, RN7SL809P, HSD17B6, PRIM1,
LRP1, STAT6, R3HDM2, R3HDM2-DT, PIP4K2C, DTX3, TSFM, LOC101060021, TAFA2, RPL32P26, AC078814.1, AVPR1A, RXYLT1, AC084357.2, KICS2, ENSG00000243024, RNU5A-7P, AC078962.3, LINC02389, ENSG00000255866, HMGA2, RPSAP52, HMGA2-AS1, RNA5SP362, HELB,
CAND1, AC078777.1, AC008033.3, AC025423.1, FRS2, RAB3IP, CNOT2, PRANCR, KCNMB4, RAB21, AC089984.1, TRHDE, ENSG00000236333, ENSG00000257723, RNU6-1012P, KCNC2, CAPS2, ZDHHC17, SYT1, SNRPGP20, MYF5, LIN7A, ACSS3, LOC107984536, SLC6A15,
LRRIQ1, TSPAN19, ALX1, LOC101059974, ENSG00000242850, ENSG00000257912, AC079598.1, TMTC3, CEP290, ENSG00000289384, AC024909.1, AC010201.1, ENSG00000139323, POC1B-GALNT4, AC009522.1, ENSG00000257725, DCN, ENSG00000258148, LINC02823, LINC01619, LOC105369908, MRPL42, SOCS2-AS1, CRADD, AC012464.2,
PLXNC1, CEP83, CEP83-DT, MIR7844, PGAM1P5, AMDHD1, CCDC38, RN7SKP11, AC007656.4, MIR1251, ENSG00000251844, ENSG00000276398, ENSG00000278802, MIR4495, LINC02453, SCYL2, DEPDC4, SLC17A8, AC084398.2, RPL9P24, LINC02401, ENSG00000257681, NFYB, AC089983.2, TXNRD1,
AC089985.1, NOPCHAP1, C12orf75-AS1, CASC18, NUAK1, RIC8B, ENSG00000257545, AC078929.1, ABTB3, PWP1, PRDM4, ENSG00000257129, WSCD2, ISCU, LOC124900333, ENSG00000256351, ATP2A2, ENSG00000289311, VPS29, ENSG00000279925, MYL2, PHETA1, ERP29, TMEM116, HECTD4,
OAS2, RPS15AP32, ENSG00000257935, LOC105369998, TBX3, ENSG00000287982, LOC124900329, AC078880.4, AC009803.2, LINC00173, HRK, TAOK3, CCDC60, AC002563.1, BICDL1, PXN, RNU4-2, ENSG00000239881, MLEC, ACADS, HNF1A-AS1, ANAPC5, LOC124903037, RNF34, RHOF,
LINC02985, VPS33A, ENSG00000256861, ENSG00000289831, ENSG00000252192, DENR, CCDC62, HIP1R, CDK2AP1, SNRNP35, DDX55, CCDC92, ZNF664, AC068790.6, ENSG00000274874, ENSG00000256827, LOC105370047, LINC02826, ENSG00000255595, ENSG00000286386, LINC02372, LOC105370061, AC079949.2, AC068787.4, LINC02411,
LINC02393, TMEM132C, RAN, ADGRD1, AC117500.6, RNA5SP378, AC079031.2, ENSG00000280287, ENSG00000280311, ZNF26, RNU4ATAC12P, ZMYM2, ENSG00000289235, CRYL1, IFT88, LOC105370103, MTND3P1, LINC00327, LOC124903135, C1QTNF9, CDK8, AL160035.1, LNX2, SLC46A3, MTUS2,
LINC00365, LINC00426, ENSG00000289302, ENSG00000225039, USPL1, HMGB1, ALOX5AP, B3GLCT, ENSG00000237637, ATP8A2P2, N4BP2L2, ENSG00000230300, AL161891.1, MAB21L1, CCDC169, CCDC169-SOHLH2, CCNA1, ENSG00000215486, SMAD9, TRPC4, ENSG00000287477, UFM1, LINC00571, SUGT1P3, DGKH,
ENSG00000281883, NRAD1, ENSG00000226519, SMIM2-AS1, ENSG00000230731, AL359706.1, SNORA31B, LINC00563, LINC00562, SUCLA2-AS1, CYSLTR2, ENSG00000223724, SETDB2, SPRYD7, ST13P4, ENSG00000289894, AL157817.1, TMEM272, ENSG00000285444, MIR759, ENSG00000225510, DIAPH3-AS1, ENSG00000225249, PCDH9, DIS3,
PIBF1, PSMD10P3, KLF5, SSR1P2, ENSG00000223880, LINC00561, SCEL, POU4F1, OBI1, NDFIP2, NDFIP2-AS1, TXNL1P1, SLITRK5, MIR4500HG, AL355677.1, ENSG00000289878, GPR180, RPL21P112, AL138955.1, OXGR1, GAPDHP22, AL355338.1, BIVM, AL138701.2, LINC00460,
EFNB2, AL445649.1, AL136964.1, COL4A2, COL4A1, ANKRD10, ARHGEF7, ARHGEF7-AS2, SALL4P4, LINC00354, AL139384.2, ATP11A-AS1, ENSG00000235280, ENSG00000289354, UPF3A, TEP1, OSGEP, AL355075.3, RNASE9, ANG, RNASE4, ENSG00000259171, NDRG2, AL161668.4, AL161668.1,
SALL2, TRAV28, ENSG00000259068, TRAJ44, TRAJ43, OR6J1, LRP10, BCL2L2, PPP1R3E, MYH7, AP1G2, ENSG00000259334, NRL, AL136295.7, CBLN3, SDR39U1, ENSG00000258744, ENSG00000287481, LINC02293, MIR4307HG, ENSG00000286479, ENSG00000258968, AP4S1, STRN3, DTD2,
ENSG00000203546, ARHGAP5, ENSG00000258655, AL136298.1, EAPP, ENSG00000279423, RPL23AP8, BAZ1A, BAZ1A-AS1, MRPL57P8, RPLP0P3, SFTA3, MIR4503, SLC25A21, SLC25A21-AS1, AL121790.2, AL359233.1, AL392023.1, LOC112268136, DORIP1, ENSG00000258633, MIS18BP1, RPS29, RN7SL1, NEMF,
ARF6, SOS2, LOC100419913, PTGDR, DDHD1, DDHD1-DT, MIR5580, BMP4, MIR4308, MAPK1IP1L, ENSG00000271180, KTN1, KTN1-AS1, OTX2, ENSG00000259039, PSMA3-AS1, TOMM20L, ENSG00000258658, ENSG00000258563, C14orf39, SIX6, SIX1, ENSG00000259093, SYNE2, AL161756.1,
MTHFD1, ENSG00000234911, HSPA2-AS1, MIR7855, MAX, ATP6V1D, EIF2S1, ENSG00000271697, RNU6-921P, SLC39A9, ERH, CCDC177, LOC646548, MED6, TTC9, ENSG00000275630, SIPA1L1, AC004828.2, RIOX1, ACOT4, ENSG00000288797, AC005225.2, MIDEAS, ALDH6A1, LIN52,
VSX2, ENSG00000258737, ENSG00000258425, AC013451.2, LOC100419503, NEK9, AL049780.2, AF111167.1, FOS, AF107885.2, IFT43, ESRRB, ENSG00000258402, ENSG00000243225, AC007686.4, LINC02288, AC007686.2, ENSG00000201384, POMT2, GSTZ1, ISM2, RN7SL587P, ALKBH1, SLIRP, AC009396.1,
ENSG00000284959, AL136040.2, ENSG00000258675, AL049775.3, ENSG00000258826, AL162171.1, AL096869.3, AL139193.1, AL135818.2, ENSG00000279286, ENSG00000258774, GOLGA5, ITPK1-AS1, ITPK1, LYSET, MOAP1, ENSG00000259066, BTBD7, UNC79, ASB2, CCDC197, PPP4R4, SERPINA10, SERPINA1, ENSG00000289541,
AL049839.3, LINC02279, DICER1, DICER1-AS1, SYNE3-AS1, SYNE3, ENSG00000258793, AL137786.3, VRK1, LINC01550, AL162151.1, CCDC85C, RNU1-47P, EVL, SLC25A29, LINC00523, AL132711.1, MIR323B, MIR485, MIR668, ENSG00000259023, ENSG00000258404, AL118558.3, ENSG00000289482, RPL23AP11,
ENSG00000289917, ENSG00000259374, TMEM179, ENSG00000279140, CDCA4, JAG2, ENSG00000279495, AL928654.2, IGHD5-5, IGHVIII-5-2, NDN, SNRPN, ENSG00000279735, ATP10A, LINC02346, GABRB3, GABRA5, AC127522.1, ENTREP2, MTMR10, ENSG00000259720, LINC03034, GREM1-AS1, LPCAT4, GOLGA8A,
ENSG00000261559, ENSG00000261635, ENSG00000270304, SPRED1, TSLIG3B, LOC105370777, ENSG00000276107, FSIP1, LOC105370941, EIF2AK4, ENSG00000259409, CCDC9B, RAD51, RAD51-AS1, RMDN3, GCHFR, DLL4, LOC105376713, AC020661.4, ENSG00000259521, EXD1, CHP1, TYRO3, LOC105370791, JMJD7-PLA2G4B,
JMJD7, AC020659.2, PLA2G4B, ENSG00000258461, RNU6-188P, SNAP23, ENSG00000246283, CCNDBP1, AC068724.1, LOC124903478, MAP1A, ENSG00000227973, GOLM2, ENSG00000289277, SPG11, ENSG00000259742, SORD, DUOXA2, DUOX2, LOC105370802, SLC12A1, CTXN2, ENSG00000259235, AC066612.2, FBN1,
FBN1-DT, SHC4, EID1, AC022306.2, GABPB1, ENSG00000244879, GABPB1-IT1, RPS13P8, LOC101928499, ENSG00000280362, CCPG1, PIERCE2, AC068726.1, LINC03065, TCF12, POLR2M, ENSG00000259250, MINDY2, MINDY2-DT, ENSG00000259353, ENSG00000259738, AC092868.2, BNIP2, ENSG00000259238, AC037433.1,
ENSG00000273721, RORA, ENSG00000259564, RPS27L, APH1B, USP3, LOC124900364, AC069368.2, PDCD7, DPP8, HACD3, DENND4A, RAB11A, LCTL, AC013564.1, MAP2K5, SKOR1, CALML4, CORO2B, AC027237.4, UACA, AC009269.3, CELF6, ENSG00000273025, BBS4,
HIGD2B, CD276, INSYN1, STOML1, ISLR2, CCDC33, CYP11A1, ENSG00000261821, CLK3, SCAMP2, RPP25, SCAMP5, ENSG00000260483, PRMT2IP, COMMD4, SNX33, IMP3, LOC101929408, NRG4, ENSG00000261232, ENSG00000259562, ENSG00000259474, CHRNB4, ADAMTS7, CTSH,
RASGRF1, MIR184, ANKRD34C, ENSG00000260674, RPS12P25, BCL2A1, ZFAND6, FAH, ARNT2, ARNT2-DT, AC023302.2, TMC3, CPEB1, CPEB1-AS1, ENSG00000259315, ENSG00000279758, BTBD1, AC103876.1, HDGFL3, BNC1, WDR73, ALPK3, AC021739.2, MIR548AP, NTRK3,
FANCI, MIR9-3HG, MESP2, ARPIN, ARPIN-AP3S2, IDH2, SEMA4B, TTLL13, ENSG00000261147, NGRN, HDDC3, ST8SIA2, ENSG00000272298, AC106028.2, AC106028.4, ENSG00000272888, ENSG00000288872, CHD2, MIR3175, ENSG00000258754, ENSG00000258773, LETR1, SCDAL, FAM169BP, PGPEP1L,
RNA5SP402, ALDH1A3, SNRPA1, SNRPA1-DT, ENSG00000279970, LOC124903567, TM2D3, ENSG00000289028, NPRL3, NME4, WDR24, ENSG00000279255, HAGHL, CCDC78, CIAO3, C1QTNF8, ENSG00000280062, ENSG00000261732, ENSG00000278987, MRPS34, NME3, EME2, TEDC2-AS1, SRRM2, SRRM2-AS1,
FLYWCH2, ENSG00000289222, CLDN9, ZNF213, ZNF213-AS1, OR1F1, ZNF263, PAM16, CDIP1, MGRN1, ENSG00000261442, NUDT16L1, EEF2KMT, AC026458.2, ENSG00000270440, ENSG00000283584, AC005774.2, CARHSP1, AC012178.1, ENSG00000261617, EMP2, NUBP1, ENSG00000289073, CIITA, ENSG00000280153,
DEXI, CLEC16A, ENSG00000175604, ENSG00000259899, MIR193BHG, BMERB1, AC026401.1, AC009152.6, ARL6IP1, ENSG00000260342, AC099518.6, ITPRIPL2, ENSG00000261759, LOC124903658, CCP110, VPS35L, KNOP1, IQCK, LOC107984888, CRYM, AC005632.6, AC005632.3, VWA3A, LOC105371129, EEF2K,
SMG1P1, RRN3P3, ENSG00000291060, PALB2, DCTN5, PLK1, PRKCB, LOC124900377, LINC01567, LCMT1-AS2, IL4R, AC106739.1, MAZ, CDIPT, CDIPTOSP, AC120114.2, SEZ6L2, ASPHD1, FIMP1, MYL11, ZNF48, ENSG00000260678, FBRS, SRCAP, SRCAP-AS1,
PHKG2, BCL7C, MIR762, AC135048.2, FBXL19, FBXL19-AS1, STX1B, STX4, ZNF668, AC135050.4, KAT8, AC135050.5, PRSS8, PRSS36, FUS, PYCARD, PYCARD-AS1, AC026471.4, ARMC5, AC026471.1, ENSG00000260724, RNA5SP407, RNA5SP406, RNA5SP408, RNA5SP409,
LINC02167, LOC100421259, VPS35, ORC6, GPT2, ZNF423, ENSG00000261092, LOC124903770, LINC02168, SALL1, LOC105371256, AC137494.1, RN7SKP142, ENSG00000260057, CHD9, AC109462.2, MIR3935, AC009102.4, MT2A, MT1E, NUP93, CFAP69P1, AC009090.6, RSPRY1, CX3CL1,
ENSG00000260828, ADGRG3, ENSG00000288753, LOC388282, RNU6-20P, NDRG4, SETD6, ENSG00000289004, CDH8, ENSG00000259864, ENSG00000259846, CDH11, AC012325.1, TK2, AC010542.4, AC018557.3, CES3, ENSG00000280163, ENSG00000262691, TPPP3, THAP11, ENSG00000263126, ESRP2, SLC7A6, UTP4,
CHTF8, DERPC, SNTB2, TERF2, CYB5B, ENSG00000279815, CMTR2, ENSG00000261348, CHST4, TAT, ZNF821, IST1, ENSG00000289937, ENSG00000279591, ENSG00000261227, PSMD7-DT, AC009120.5, RFWD3, TMPOP2, MLKL, AC009139.1, ADAMTS18, AC025284.1, NUDT7, CLEC3A,
AC108097.1, CMC2, CENPN, ENSG00000286221, RNU6-1191P, ENSG00000279476, AC010551.2, CRISPLD2, AC092377.1, AC092127.1, GINS2, AC018695.9, IRF8, FOXC2, AC093519.2, ENSG00000280419, ENSG00000260498, ZNF469, ZFPM1, CYBA, RNF166, CTU2, GALNS, TRAPPC2L, SLC22A31,
CPNE7, DPEP1, CHMP1A, SPATA33, CDK10, VPS9D1, ZNF276, FANCA, ENSG00000198211, MC1R, LIAT1, LOC105371430, ENSG00000263300, SLC43A2, RN7SL105P, WDR81, MIR22HG, RTN4RL1, ENSG00000279562, TRPV3, SPNS3, SPNS2, ENSG00000229782, MYBBP1A, GGT6,
ENSG00000261863, MED11, AC091153.4, MINK1, CHRNE, ENO3, CAMTA2, AC004771.3, ZFP3, ZFP3-DT, C1QBP, DHX33, ENSG00000262099, DERL2, PIMREG, SLC16A13, MIR324, ENSG00000262302, NEURL4, ACAP1, NLGN2, TMEM256, ENSG00000262481, TMEM102, TNFSF12,
TNFSF12-TNFSF13, TNFSF13, AC016876.3, SENP3, EIF4A1, ENSG00000264772, CD68, WRAP53, TP53, DNAH2, MIR4521, PFAS, KRABD2, AC005695.3, AC005695.2, USP43, AC118755.2, MYOCD, MIR548H3, HS3ST3B1, PMP22, LOC124903931, ENSG00000279660, AC005703.2, ENSG00000279567,
LOC105371559, NCOR1, UBB, SNORD49A, LRRC75A, ENSG00000225442, NT5M, MED9, AC020558.6, DRC3, TOM1L2, LLGL1, AC127537.1, TOP3A, PRPSAP2, ENSG00000289213, LOC124904114, MFAP4, LOC105371574, USP22, DHRS7B, ENSG00000289453, LINC03146, ENSG00000266527, BLTP2,
AC010761.3, SNORD42B, AC010761.4, AC010761.5, FLOT2, AC024267.6, DHRS13, MYO18A, ENSG00000263370, ENSG00000264435, AC011840.2, TEFM, NF1, MIR4733HG, EVI2A, RAB11FIP4, RHOT1, LNCMB1, ENSG00000266282, RHBDL3, ENSG00000287506, ENSG00000265794, C17orf75, MYO1D, MYO1D-DT,
SPACA3, ENSG00000266535, ASIC2, LIG3, RFFL, AC022916.4, GAS2L2, MRM1, AC243830.2, LHX1-DT, AC243773.2, ENSG00000275839, YWHAEP7, MLLT6, AC006449.2, ENSG00000279119, LOC100287808, ARL5C, ENSG00000280177, STARD3, RAPGEFL1, KRT23, KRTAP3-2, KRTAP2-2, KRT17,
KRT42P, HAP1, RAB5C, ENSG00000267261, ENSG00000267658, ENSG00000280295, STAT5B, EZH1, RNU6-470P, MEOX1, ENSG00000267604, G6PC3, LOC124904153, RNU6-453P, CCDC43, ENSG00000279879, GFAP, NMT1, DCAKD, PLCD3, ACBD4, ENSG00000233483, ENSG00000267278, MAP3K14, MAPT,
ENSG00000289729, WNT3, ITGB3, ENSG00000259753, TBKBP1, PNPO, ENSG00000234494, COPZ2, MIR152, RNU6-1201P, MIR1203, HOXB-AS1, HOXB3, HOXB-AS3, HOXB6, PRAC1, PRAC2, ENSG00000273750, ENSG00000277542, ENSG00000270781, B4GALNT2, SPOP, FAM117A, KAT7, DLX3,
ITGA3, PICART1, H1-9P, ENSG00000279792, CACNA1G-AS1, AC021491.3, LUC7L3, TOB1, TOB1-AS1, AC005920.4, AC005920.2, NME1-NME2, NME1, CA10, LOC101927389, TMEM100, PCTP, RNU7-134P, ENSG00000229590, HSF5, SEPTIN4-AS1, ENSG00000278863, RNFT1, RNFT1-DT, ENSG00000267526,
USP32, ENSG00000213228, ENSG00000289926, MARCHF10-AS1, AC005828.4, CYB561, STRADA, ENSG00000125695, CCDC47, DDX42, PSMC5, FTSJ3, GH2, GH1, ERN1, ENSG00000289957, PECAM1, POLG2, ARHGAP27P1-BPTFP1-KPNA2P3, MIR6080, RGS9, CEP112, APOH, RNA5SP444, ENSG00000264630,
CACNG5, ENSG00000266473, SLC16A6, MAP2K6, LINC01483, SOX9, SOX9-AS1, LINC02003, SLC39A11, SDK2, LINC00469, CD300A, RAB37, USH1G, OTOP2, MRPL58, ENSG00000239607, AC011933.4, RNU6-938P, TMEM94, SMIM5, ERLN, RECQL5, SAP30BP, AC087749.2,
WBP2, GALR2, EXOC7, FOXJ1, RNF157-AS1, UBALD2, AANAT, UBE2O, MIR636, RNU6-97P, AC016168.4, MGAT5B, SEC14L1, SNHG20, SCARNA16, MIR6516, LOC112268198, AC111170.1, RNU1-80P, TNRC6C, EIF5AP2, ENSG00000267676, SCAT1, C1QTNF1-AS1, RBFOX3,
AC100791.2, AC087741.1, RPTOR, ENSG00000289764, MIR1250, ENSG00000263154, AC110285.5, BAHCC1, NPLOC4, MCRIP1, PPP1R27, ARHGDIA, PCYT2, SLC16A3, CSNK1D, ENSG00000287737, UTS2R, CYBC1, AC132938.6, NARF, NARF-AS2, FN3KRP, ENSG00000263063, FN3K, AC024361.3,
QTGAL, THOC1, ENSG00000263884, CETN1, CLUL1, ENSG00000264189, LOC124904380, RNU6-340P, ENSG00000266397, LPIN2, ENSG00000266373, ENSG00000177337, DLGAP1-AS6, ZBTB14, EPB41L3, L3MBTL4, ENSG00000266149, AP005432.1, AC006238.1, VAPA, PIEZO2, ENSG00000263682, MIR7153, GNAL, AP005137.1,
ENSG00000280302, ENSG00000289550, AP001029.1, CEP192, ENSG00000266969, ENSG00000267656, ENSG00000279275, LDLRAD4, ENSG00000267150, ENSG00000263748, MIR320C1, MIB1, GATA6-AS1, GATA6, CTAGE1, AC090912.3, RBBP8-AS1, CABLES1, NPC1, LAMA3, TTC39C-AS1, OSBPL1A, IMPACT, ENSG00000264345, ZNF521,
ENSG00000264193, PSMA8, CHST9, CDH2, DSC3, DSG2, TRAPPC8, AC009831.1, ENSG00000289867, ZNF271P, AC011815.1, ZNF396, MIR187, MOCOS, COSMOC, MIR924, MIR924HG, SYT4, MLECP1, ENSG00000267337, ENSG00000280365, SLC14A1, SIGLEC15, PSTPIP2, LOXHD1,
HDHD2, ENSG00000286583, LIPG, AC090227.3, MYO5B, MIR4320, ELAC1, ENSG00000267699, ENSG00000289868, ENSG00000264296, POLI, ENSG00000277324, RAB27B, ST8SIA3, AC090340.1, MALT1, MALT1-AS1, LINC01926, LMAN1, ENSG00000267269, CDH20, ENSG00000260440, AC105094.2, AC022726.1, AC090358.1,
AC110597.1, AC005909.2, AC026585.1, AC119868.2, ENSG00000288828, NETO1, LOC124904358, AC009704.3, CNDP2, ENSG00000287295, AC021506.1, ZNF516, ENSG00000265261, ENSG00000266844, MBP, NFATC1, ENSG00000267409, SLC66A2, AC114341.2, MIER2, CIMAP1D, MIR3187, R3HDM4, ARID3A, AC004528.2,
TMEM259, RNU6-2, MIDN, ENSG00000288704, PWWP3A, ENSG00000279488, UQCR11, ENSG00000267059, TCF3, AC005256.1, ADAT3, SCAMP4, PLEKHJ1, SF3A2, MIR6789, LINGO3, SPPL2B, LSM7, TLE2, TLE5, GNA11, GNA15-DT, NFIC, ATCAY, AC016586.1,
SIRT6, ANKRD24, TMIGD2, STAP2, SEMA6B, MYDGF, ARRDC5, UHRF1, LOC105372253, RPL36, DUS3L, GTF2F1, ENSG00000214347, MIR6790, TNFSF9, ENSG00000269546, MCOLN1, OR2Z1, ENSG00000267332, ZNF317, ZNF562, ENSG00000196605, S1PR2, ICAM1, ICAM4,
TYK2, AP1M2, SLC44A2, YIPF2, TIMM29, ENSG00000267174, AC011472.3, ELOF1, LOC100289333, ZNF563, MAN2B1, WDR83, DHPS, ENSG00000285589, TNPO2, BEST2, RNASEH2A, RTBDN-AS1, MIR5695, CALR, AC011446.3, CACNA1A, MRI1, ENSG00000267519, MIR181D,
MIR181C, ENSG00000266913, SLC1A6, TEKTL1, NOTCH3, AC004257.1, BRD4, AKAP8L, CLEC4OP, ENSG00000288618, ENSG00000291059, AC020917.2, ENSG00000289330, C19orf44, CALR3, MYO9B, HAUS8, AC020908.3, NR2F6, USHBP1, AC010463.3, PGLS, PGLS-DT, ENSG00000279300, PIK3R2,
ENSG00000268173, ENSG00000269145, PDE4C, GDF15, MIR3189, ISYNA1, TMEM59L, NCAN, ENSG00000271499, LOC105372316, AC123912.1, ZNF724, ENSG00000268100, ZNF681, LOC105372348, AC020905.1, ENSG00000283403, LOC100420587, URI1, ZNF536, ANKRD27, RGS9BP, NUDT19, ENSG00000267475, SLC7A9,
AC008738.3, CEBPA-DT, CEBPG, ENSG00000277013, GARRE1, PDCD2L, SCN1B, FXYD7, USF2, SBSN, ENSG00000226510, HSPB6, NPHS1, APLP1, LRFN3, ENSG00000280023, CAPNS1, COX7A1, ZNF566, ZNF566-AS1, AC092295.1, ZNF260, ZNF790, ZNF345, ENSG00000291239,
ZNF875, ZNF570, ZNF569, ZNF540, ZNF571, AC093227.1, DPF1, SIRT2, NFKBIB, ENSG00000269547, AC011455.6, FBXO27, ENSG00000269172, NCCRP1, GMFG, SAMD4B, AC011445.2, ENSG00000288919, MIR4530, RPS29P26, ENSG00000269519, CCNP, AKT2, C19orf47, SERTAD3,
SERTAD3-AS1, SHKBP1, MIA, RN7SL718P, HNRNPUL1, CCDC97, LOC105372401, GRIK5, ZNF574, GSK3A, ENSG00000279539, MEGF8, ENSG00000213904, RNU4-60P, ETHE1, ZNF575, CADM4, PLAUR, AC006213.7, ZNF221, ZNF230, ZNF230-DT, ZNF284, ZNF224, ZNF225-AS1,
ZNF225, CEACAM22P, MIR8085, PPP1R37, ENSG00000267348, CKM, ERCC1, FOSB, RTN2, PPM1N, EML2-AS1, QPCTL, SNRPD2, AC074212.1, ENSG00000267395, SYMPK, NANOS2, PGLYRP1, LOC105372424, PPP5C, ENSG00000269151, PNMA8A, PPP5D1P, DACT3, AC008622.2,
NAPA, EHD2, SELENOW, PLA2G4C, EMP3, CYTH2, LOC105372430, SPHK2, AC022154.1, FGF21, HSD17B14, PLEKHA4, PPFIA3, C19orf73, TRPM4, ENSG00000269469, FLT3LG, ENSG00000273189, PRR12, SCAF1, CPT1C, AC011495.3, ENSG00000287001, AC008655.2, SPIB,
C19orf81, SHANK1, KLK5, KLK8, KLK13, ENSG00000267905, CLDND2, SIGLEC6, ENSG00000269388, LINC01530, SIGLEC5, ZNF577, ZNF649-AS1, ZNF613, ENSG00000243680, AC011468.3, ZNF880, AC022150.2, ZNF83, LOC122539214, ZNF320, ZNF888, AC010328.1, ERVV-2, ZNF415,
ZNF761, TPM3P9, ENSG00000274892, ZNF331, HMGN1P32, CACNG8, YME1L1P2, MIR7975, PTPRH, KMT5C, ENSG00000267706, SHISA7, SSC5D, ZNF581, CCDC106, U2AF2, ENSG00000242411, ZNF460, ZNF460-AS1, ZNF304, AC005261.2, ZNF416, ZNF671, ZNF256, ZNF584,
RNU6-1337P, UBE2M, ENSG00000267858, FAM110C, ENSG00000228643, LINC01115, AC105450.1, LOC105373390, LINC01250, ADI1, SOX11, ENSG00000224128, LOC112268411, ENSG00000223884, LINC01871, ENSG00000290050, ENSG00000225642, ID2, ID2-AS1, KIDINS220, ENSG00000242136, AC093904.1, ASAP2, HPCAL1, SNORA80B,
ENSG00000257135, NOL10, RN7SL832P, AC092687.2, AC092687.1, GREB1, LPIN1, LOC105373432, GACAT3, LOC124900535, VSNL1, ENSG00000287881, AC023137.1, AC012065.1, LOC100507562, ENSG00000234207, ENSG00000224361, UBXN2A, RNU6-370P, FKBP1B, RNU6-936P, ENSG00000289567, KIF3C, ENSG00000286707, DRC1,
KCNK3, CENPA, EMILIN1, CGREF1, ENSG00000236099, TRIM54, LINC01460, FOSL2, YPEL5, GALNT14, RNA5SP90, NLRC4, BIRC6, LOC100271832, RASGRP3, AC012593.1, RACK1P2, HEATR5B, GPATCH11, AC007391.3, ATL2, AC016995.1, ENSG00000235009, GALM, SOS1,
ENSG00000252473, MAP4K3, MAP4K3-DT, PKDCC, LINC01819, LOC107985876, AC010883.3, ZFP36L2, LINC01126, THADA, SLC3A1, AC009236.2, SRBD1, RHOQ-AS1, ENSG00000279254, MCFD2, BCYRN1, KCNK12, FOXN2, LOC105374593, PPP1R21, ENSG00000272663, STON1-GTF2A1L, FSHR, NRXN1,
NRXN1-DT, AC008280.3, RNU6-433P, CCDC88A, PNPT1, CCDC85A, LOC100129434, RNU1-32P, REL, REL-DT, LOC107985767, ENSG00000289855, ENSG00000270335, AC092155.1, EHBP1-AS1, OTX1, ENSG00000233716, ENSG00000289943, ENSG00000226756, ENSG00000288986, RAB1A, ACTR2, ENSG00000273763, LOC105369167, LOC105374780,
ENSG00000232046, LINC01829, LOC101927661, PLEK, ENSG00000203395, GKN2, LOC100421347, GMCL1, MXD1, PCBP1-AS1, ATP6V1B1, RN7SL160P, PAIP2B, CYP26B1, SMYD5, CCT7, FBXO41, TPRKB, STAMBP, DGUOK, AC073263.1, NECAP1P2, ENSG00000234521, C2orf81, AC005041.4,
AC005041.3, LBX2, LBX2-AS1, TLX2, LOC102724482, HK2, LINC01291, LOC124906189, MRPL19, USP21P2, LRRTM4, CTNNA2, SUCLG1, ENSG00000289076, ENSG00000290085, ENSG00000270532, MAT2A, MRPL35, REEP1, RNF103, LOC100419917, ENSG00000288734, ENSG00000233105, MRPS5, ASTL,
SNRNP200, NCAPH, NEURL3, COX5B, ACTR1B, C2orf92, VWA3B, INPP4A, UNC50, MGAT4A, TSGA10, AC079447.1, C2orf15, AC018690.1, AFF3, CNOT11, IL1R2, ENSG00000230690, ENSG00000234177, MRPS9, MRPS9-AS2, UXS1, SLC5A7, ENSG00000271284, GCC2-AS1,
AC011753.2, NPHP1, RPL34P8, MERTK, POLR1B, SLC20A1, LOC124907871, PAX8, AC104653.2, AC110769.1, ENSG00000224967, CCDC93, ENSG00000279227, INSIG2, C1QL2, SCTR-AS1, EPB41L5, AC012363.2, LINC01101, GLI2, ENSG00000286481, ENSG00000235491, GYPC, MAP3K2, LIMS2,
ENSG00000290902, RNU6-175P, RN7SKP103, AC011243.1, AC092623.1, ENSG00000289534, G3BP1P1, LCT-AS1, MCM6, THSD7B, ENSG00000228043, LRP1B, KYNU, QTMAN, ZEB2, ENSG00000273537, ENSG00000277444, TEX41, EPC2, KIF5C, AC105402.4, LYPD6, LOC105373682, RIF1, ENSG00000234272,
STAM2, AC079790.2, RPRM, ENSG00000228837, AC074099.1, ACVR1C, PKP4, DAPL1, TANC1, TANK, LINC01806, AC062022.2, GCA, AC019197.1, CSRNP3, XIRP2, CTAGE14P, SPC25, BBS5, ENSG00000251569, KLHL41, ENSG00000214369, TLK1, DCAF17, DYNC1I2,
SLC25A12, AC104088.3, ENSG00000232555, PDK1, ENSG00000225205, CDCA7, LINC01960, OLA1, WIPF1, CHN1, HOXD1, MIR7704, AC092162.2, PDE11A-AS1, UBE2E3, ENSG00000236153, PDE1A, FRZB, ENSG00000177855, AC093639.2, FSIP2, ENSG00000226747, ITGAV, ENSG00000289205, RNA5SP114,
COL3A1, MIR1245A, MIR1245B, COL5A2, ENSG00000233996, PMS1, ORMDL1, NEMP2, NEMP2-DT, TMEFF2, SLC39A10, PGAP1, ENSG00000225979, AC020550.2, LINC01923, SATB2, SATB2-AS1, KCTD18, AOX1, ENSG00000290906, RNA5SP115, NDUFB3, HYCC2, CFLAR-AS1, ENSG00000289026

Transcription factor: TEAD4 (TEA domain transcription factor 4)
